# OXOPURPUREINE

Organism: Homo sapiens
Source: DGIdb

Targets (7):
- ATAD5 (ATPase family AAA domain containing 5): DTC
- BAZ2B (bromodomain adjacent to zinc finger domain 2B): DTC
- FEN1 (flap structure-specific endonuclease 1): DTC
- GMNN (geminin DNA replication inhibitor): DTC
- HKDC1 (hexokinase domain containing 1): DTC
- HTT (huntingtin): DTC
- MAPT (microtubule associated protein tau): DTC
